# TG(18:0/18:3(6Z,9Z,12Z)/20:2n6)

Organism: Homo sapiens
Source: Harmonizome dataset HMDB Metabolites of Enzymes
Set type: metabolite
Association: protein-metabolite associations by manual literature curation
Measurement: association by literature curation

Genes (34):
PNLIPRP1, APOA5, APOE, CPT1A, MTTP, SLC27A1, APOA1, LIPA, MOGAT1, LIPG, LIPE, APOC3, CPT2, LIPC, CPT1B, LPL, MGLL, P4HB, PLB1, PNPLA4, CD36, PNLIP, CES1, MOGAT2, CEL,
LIPF, APOB, PNLIPRP2, MOGAT3, CETP, APOA4, DGAT2, PNPLA3, DGAT1

Link: http://www.hmdb.ca/metabolites/HMDB45114
